Organism: Schizosaccharomyces pombe
Source: PomBase single-locus phenotype annotations

Genes whose perturbation gives this phenotype (1):
- thi9 (plasma membrane thiamine/proton high affinity transmembrane transporter Thi9): ptr1-E81K (amino_acid_mutation, Not assayed or wild type, cell growth assay) PMID:18201975; thi9delta (deletion, cell growth assay) PMID:18201975

Phenotype: resistance to pyrithiamine
An increased chemical resistance phenotype observed in the vegetative growth phase of the life cycle in which cells grow in the presence of a higher concentration of pyrithiamine than normal.
Identifier: FYPO:0003646
Synonyms: resistance to pyrithiamine during vegetative growth; resistant to pyrithiamine
Parent terms: is a increased resistance to chemical during vegetative growth
